Organism: Saccharomyces cerevisiae S288C
Source: Saccharomyces Genome Database phenotype annotations

Genes whose perturbation gives this phenotype (87):
- ACO1 (aconitate hydratase ACO1): null, systematic mutation set PMID:16234568
- ADE1 (phosphoribosylaminoimidazolesuccinocarboxamide synthase): null, systematic mutation set PMID:16234568
- ARG82 (inositol polyphosphate multikinase): null, systematic mutation set PMID:16234568
- BRE1 (E3 ubiquitin-protein ligase BRE1): null, systematic mutation set PMID:16234568
- CBF1 (Cbf1p): null, systematic mutation set PMID:16234568
- CCR4 (CCR4-NOT core exoribonuclease subunit CCR4): null, systematic mutation set PMID:16234568
- CSG2 (mannosylinositol phosphorylceramide synthase regulatory subunit): null, systematic mutation set PMID:16234568
- CSM1 (Csm1p): null, systematic mutation set PMID:16234568
- CYS3 (cystathionine gamma-lyase CYS3): null, systematic mutation set PMID:16234568
- CYS4 (cystathionine beta-synthase CYS4): null, systematic mutation set PMID:16234568
- EAP1 (Eap1p): null, systematic mutation set PMID:16234568
- ECM25 (Ecm25p): null, systematic mutation set PMID:16234568
- ELM1 (serine/threonine protein kinase ELM1): null, systematic mutation set PMID:16234568
- EMA17 (Ema17p): null, systematic mutation set PMID:16234568
- EMI2 (putative glucokinase): null, systematic mutation set PMID:16234568
- FIS1 (Fis1p): null, systematic mutation set PMID:16234568
- FMC1 (Fmc1p): null, systematic mutation set PMID:16234568
- FPS1 (Fps1p): null, systematic mutation set PMID:16234568
- GOS1 (Gos1p): null, systematic mutation set PMID:16234568
- GPA1 (guanine nucleotide-binding protein subunit alpha): null, systematic mutation set PMID:16234568
- GPP1 (glycerol-1-phosphatase GPP1): null, systematic mutation set PMID:16234568
- GSH1 (glutamate--cysteine ligase): null, systematic mutation set PMID:16234568
- GTR2 (Gtr2p): null, systematic mutation set PMID:16234568
- HOM2 (aspartate-semialdehyde dehydrogenase): null, systematic mutation set PMID:16234568
- HOM3 (aspartate kinase): null, systematic mutation set PMID:16234568
- HOM6 (homoserine dehydrogenase): null, systematic mutation set PMID:16234568
- HPM1 (protein-histidine N-methyltransferase): null, systematic mutation set PMID:16234568
- ISA2 (Isa2p): null, systematic mutation set PMID:16234568
- KCS1 (inositol polyphosphate kinase KCS1): null, systematic mutation set PMID:16234568
- LTE1 (mitotic regulator LTE1): null, systematic mutation set PMID:16234568
- MAC1 (Mac1p): null, systematic mutation set PMID:16234568
- MAM33 (Mam33p): null, systematic mutation set PMID:16234568
- MET10 (sulfite reductase subunit alpha): null, systematic mutation set PMID:16234568
- MET14 (adenylyl-sulfate kinase): null, systematic mutation set PMID:16234568
- MET16 (phosphoadenylyl-sulfate reductase (thioredoxin)): null, systematic mutation set PMID:16234568
- MET17 (bifunctional cysteine synthase/O-acetylhomoserine aminocarboxypropyltransferase MET17): null, systematic mutation set PMID:16234568
- MET22 (3'(2'),5'-bisphosphate nucleotidase): null, systematic mutation set PMID:16234568
- MET28 (Met28p): null, systematic mutation set PMID:16234568
- MET5 (sulfite reductase (NADPH) subunit beta): null, systematic mutation set PMID:16234568
- MET8 (bifunctional precorrin-2 dehydrogenase/sirohydrochlorin ferrochelatase MET8): null, systematic mutation set PMID:16234568
- MMS22 (Mms22p): null, systematic mutation set PMID:16234568
- MTO1 (tRNA modification protein MTO1): null, systematic mutation set PMID:16234568
- NCS6 (Ncs6p): null, systematic mutation set PMID:16234568
- NGG1 (histone acetyltransferase NGG1): null, systematic mutation set PMID:16234568
- OPI11 (Dubious open reading frame; unlikely to encode a functional protein, based on available experimental and comparative sequence data; largely overlaps verified gene RPL43A/YPR043W; deletion confers sensitivity to GSAO): null, systematic mutation set PMID:16234568
- PDP3 (Pdp3p): null, systematic mutation set PMID:16234568
- PEP3 (tethering complex subunit PEP3): null, systematic mutation set PMID:16234568
- PGD1 (Pgd1p): null, systematic mutation set PMID:16234568
- PHM6 (Phm6p): null, systematic mutation set PMID:16234568
- PHO85 (cyclin-dependent serine/threonine-protein kinase PHO85): null, systematic mutation set PMID:16234568
- PRM7 (pheromone-regulated protein PRM7): null, systematic mutation set PMID:16234568
- RCI37 (Rci37p): null, systematic mutation set PMID:16234568
- RIB1 (GTP cyclohydrolase II): null, systematic mutation set PMID:16234568
- RKM1 (protein-lysine N-methyltransferase): null, systematic mutation set PMID:16234568
- RMD8 (Rmd8p): null, systematic mutation set PMID:16234568
- RPB9 (DNA-directed RNA polymerase II core subunit RPB9): null, systematic mutation set PMID:16234568
- RPL23B (60S ribosomal protein uL14 RPL23B): null, systematic mutation set PMID:16234568
- RPL2B (60S ribosomal protein uL2 RPL2B): null, systematic mutation set PMID:16234568
- RRG7 (Rrg7p): null, systematic mutation set PMID:16234568
- RSM23 (mitochondrial 37S ribosomal protein mS29 RSM23): null, systematic mutation set PMID:16234568
- SCP160 (Scp160p): null, systematic mutation set PMID:16234568
- SFK1 (Sfk1p): null, systematic mutation set PMID:16234568
- SLM4 (Slm4p): null, systematic mutation set PMID:16234568
- SOD1 (superoxide dismutase SOD1): null, systematic mutation set PMID:16234568
- SSD1 (mRNA-binding translational repressor SSD1): null, systematic mutation set PMID:16234568
- STB5 (Stb5p): null, systematic mutation set PMID:16234568
- SWC3 (Swc3p): null, systematic mutation set PMID:16234568
- TED1 (Ted1p): null, systematic mutation set PMID:16234568
- TOS1 (Tos1p): null, systematic mutation set PMID:16234568
- TPS1 (alpha,alpha-trehalose-phosphate synthase (UDP-forming) TPS1): null, systematic mutation set PMID:16234568
- UBP14 (ubiquitin-specific protease UBP14): null, systematic mutation set PMID:16234568
- UBP3 (mRNA-binding ubiquitin-specific protease UBP3): null, systematic mutation set PMID:16234568
- UME6 (DNA-binding transcriptional regulator UME6): null, systematic mutation set PMID:16234568
- URM1 (ubiquitin-related modifier URM1): null, systematic mutation set PMID:16234568
- VID28 (glucose-induced degradation complex subunit VID28): null, systematic mutation set PMID:16234568
- VMA16 (H(+)-transporting V0 sector ATPase subunit c''): null, systematic mutation set PMID:16234568
- VPS60 (Vps60p): null, systematic mutation set PMID:16234568
- VPS65 (Dubious open reading frame; unlikely to encode a functional protein, based on available experimental and comparative sequence data; not conserved in closely related Saccharomyces species; 75% of ORF overlaps the verified gene SFH1; deletion causes a vacuolar protein sorting defect and blocks anaerobic growth): null, systematic mutation set PMID:16234568
- YAP1 (DNA-binding transcription factor YAP1): null, systematic mutation set PMID:16234568
- YCF1 (ATP-binding cassette glutathione S-conjugate transporter YCF1): null, systematic mutation set PMID:16234568
- YDJ1 (type I HSP40 co-chaperone YDJ1): null, systematic mutation set PMID:16234568
- YDL023C: null, systematic mutation set PMID:16234568
- YDL041W: null, systematic mutation set PMID:16234568
- YJL120W: null, systematic mutation set PMID:16234568
- YML094C-A: null, systematic mutation set PMID:16234568
- YNL046W (uncharacterized protein): null, systematic mutation set PMID:16234568
- YOL050C: null, systematic mutation set PMID:16234568

Phenotype: resistance to chemicals: decreased (S-{2-[4-(dihydroxyarsino)phenylamino]-2-oxoethyl}-glutathione)
Parent terms: is a resistance to chemicals: decreased
